organism UV resistant
Caenorhabditis elegans, WormBase phenotype annotations

Organisms respond to UV at a higer dose or a longer exposure compared to control animals.

Identifier: WBPhenotype:0001682
Parent terms: is a organism UV response variant

Genes whose perturbation gives this phenotype (16):
- F41H10.5 (TLC domain-containing protein): (RNAi) WBPaper00061238
- daf-2 (Insulin-like receptor subunit beta;Protein kinase domain-containing protein;receptor protein-tyrosine kinase): (allele) WB:WBVar00143949
- ifg-1 (MIF4G domain-containing protein): (RNAi) WBPaper00029007
- metl-5 (rRNA N(6)-adenosine-methyltransferase metl-5): (allele) WBPaper00059765
- rle-1 (Regulation of longevity by E3 ubiquitin-protein ligase): (allele) WBPaper00029081
- hsb-1 (Heat shock factor-binding protein 1): (allele) WBPaper00036472
- spr-5 (Lysine-specific histone demethylase 1): (allele) WBPaper00060474
- rsks-1 (Ribosomal protein S6 kinase beta): (RNAi) WBPaper00029007
- spe-26 (Spermatocyte protein spe-26): (allele) WB:WBVar00087801
- eak-7 (MTOR-associated protein MEAK7): (allele) WBPaper00036472
- amx-1 (Lysine-specific histone demethylase 1B homolog): (allele) WBPaper00060474
- nft-1 (Nitrilase homolog): (allele) WB:WBVar00252518
- oga-1 (protein O-GlcNAcase): (allele) WBPaper00036090
- hda-6 (Histone deacetylase 6;UBP-type domain-containing protein;histone deacetylase): (RNAi) WBPaper00061238
- top-3A (DNA topoisomerase 3): (allele) WB:WBVar00252518
- oxy-4 (putative cytosolic Fe-S cluster assembly factor oxy-4): (allele) WBPaper00033040
